Organism: Homo sapiens
Source: Harmonizome dataset GO Biological Process Annotations 2025
Set type: biological process
Association: gene-biological process associations from curated gene annotations
Measurement: association by literature curation

Genes (50):
ABCE1 ANKZF1 ASCC2 ASCC3 CDK5RAP3 DDRGK1 EEF1A1 EEF1A2 EEF1B2 EEF1D EEF1G EEF2 EEF2K EIF4E2 EIF5A2 EIF5AL1 ELAC1 GCN1 GFM1 GFM2 GIGYF2 GTPBP1 GTPBP2 HBS1L KLHDC10
LTN1 MRPL44 MRPL58 MTRES1 MTRFR NEMF PELO PTRH1 RACK1 RCHY1 RNF14 RNF25 SAYSD1 SKIC2 SKIC3 SKIC8 TCF25 TRIP4 TRNT1 TSFM TUFM UFL1 UFSP2 USP32 ZNF598

Gene set: translational elongation
The successive addition of amino acid residues to a nascent polypeptide chain during protein biosynthesis. (Gene Ontology, GO_0006414)
Link: http://amigo.geneontology.org/amigo/term/GO:0006414
